GO0043621 protein self association
Mus musculus, miEAA, miRWalk GO mature

microRNAs (24):
- mmu-miR-101a-3p
- mmu-miR-181a-5p
- mmu-miR-34b-5p
- mmu-miR-541-5p
- mmu-miR-743a-3p
- mmu-miR-24-3p
- mmu-miR-425-5p
- mmu-miR-19a-3p
- mmu-let-7b-5p
- mmu-miR-23b-3p
- mmu-miR-136-5p
- mmu-miR-324-3p
- mmu-miR-503-5p
- mmu-miR-124-3p
- mmu-miR-15a-5p
- mmu-miR-199b-3p
- mmu-miR-101b-3p
- mmu-miR-26a-5p
- mmu-miR-29b-3p
- mmu-miR-130a-3p
- mmu-miR-9-5p
- mmu-miR-758-3p
- mmu-miR-17-5p
- mmu-miR-190a-5p
